Gene set: dsc2
Organism: Homo sapiens
Source: Harmonizome dataset GeneRIF Biological Term Annotations
Set type: biological term
Association: gene-biological term associations from literature-supported statements describing functions of genes
Measurement: association by literature curation
desmocollin 2. This gene encodes a member of the desmocollin protein subfamily. Desmocollins, along with desmogleins, are cadherin-like transmembrane glycoproteins that are major components of the desmosome. Desmosomes are cell-cell junctions that help resist shearing forces and are found in high concentrations in cells subject to mechanical stress. This gene is found in a cluster with other desmocollin family members on chromosome 18. Mutations in this gene are associated with arrhythmogenic right ventricular dysplasia-11, and reduced protein expression has been described in several types of cancer. Alternative splicing results in multiple transcript variants. [provided by RefSeq, Feb 2015] (NCBI Entrez Gene Database, 1824)

Genes (10):
MIR25, DSC3, JUP, DSG2, PKP2, PITX1, CDX2, DSP, DSC1, DSC2
